GO term: vitamin transmembrane transporter activity
Species: Escherichia coli K-12
Database: Gene Ontology annotations
Description: Enables the transfer of a vitamin from one side of a membrane to the other.
Identifier: GO:0090482
Parent terms: is a transmembrane transporter activity
Child terms with annotated genes: pantothenate transmembrane transporter activity (1); thiamine transmembrane transporter activity (2); ABC-type vitamin B12 transporter activity (3)
Aspect: molecular function
Evidence codes: IEA electronic annotation

Genes annotated directly (2):
- btuB (cobalamin outer membrane transporter): enables, IEA
- btuC (vitamin B12 ABC transporter membrane subunit): enables, IEA

Further genes annotated to more specific terms (4):
- btuD (vitamin B12 ABC transporter ATP binding subunit)
- panF (pantothenate:Na(+) symporter)
- thiP (thiamine ABC transporter membrane subunit)
- thiQ (thiamine ABC transporter ATP binding subunit)
